Organism: Homo sapiens
Source: ENCODE eCLIP, as collected in the RBP Gene Set Collection v1.0
Content: genes whose RNA carries reproducible eCLIP peaks of the protein in the named cell line

Bound RNAs (796):
SLC30A6 RPRD1A THUMPD3-AS1 DMXL2 NUCLEOLIN TMPO MIR17HG VCP DNHD1 MSH5-SAPCD1 PABPN1 ASPH MAPRE2 MAP3K7 TVP23C CARM1 TTC17 TNPO2 CLK1 SF3B3 ATP5F1C TMEM135 PSMA3-AS1 SCAF8 RARS1
USP9X BRWD1 CD55 SNRNP40 EXOG ID2 LRP6 NCBP3 FRRS1 MED14 CC2D1A PRRC2C STX16 CDK9 PTAR1 SLC25A28 TAF1D POGZ ANKRD17 CD46 KDM6A IL23A NUP214 KIF13A EIF5
MAN2A2 COPA MTPAP ZC3H7A SLC38A2 NUFIP2 STAG2 ATF2 ATG16L1 ANKMY2 TPM3 HSDL1 LTN1 RAB5A LRRFIP2 TRIP12 CBR4 SRSF3 BCAT1 LYSMD3 KMT2E ST3GAL2 ATXN2L LEPROT RICTOR
OGA UBR4 JARID2 NF1 DKC1 CTNND1 UBE3A SMCHD1 DMXL1 BMS1P4 FASN ARMH4 PPT2-EGFL8 ADD1 CAND1 HMGN2 DHX15 PTBP2 FBXO7 ST20-MTHFS SPPL3 TCF12 ABCC1 N4BP2L2 SYNCRIP
LEPR PTBP1 RNF213 TRIM24 MVD SELENOF RSRC2 MIDN RAB27A PDHA1 HAUS3 SLC3A2 LBHD1 SEH1L HERC4 ASXL1 PELP1 HSF2 HNRNPK PSME4 RCCD1 AKAP9 GLS DYNC2I1 WRN
NDUFV2 MTA2 USP48 GTSF1 MAT2A ZNF432 EIF4B BAG6 MTMR3 GORASP2 TMA16 SREK1 PNISR VMP1 KIAA0232 MIR3064 VAPA U2SURP HBBP1 SEPTIN7P13 HERC2P2 VPS13B NCOA6 TCP1 RSKR
CNOT11 APLP2 UFD1 TMEM41B U2 MARS1 EP400 INSIG2 HNRNPM CARS1 MBNL1 RUFY2 UGGT2 RABGGTB UBE2D2 SREBF2 GARS1-DT PPP4R1 SFMBT2 RHAG DCAF6 KDM3A RAN CCNL2 ZNRF2
ALS2 VWDE ITGAV DCTN4 SEC31A RAP2B BMS1P4-AGAP5 CLDND1 SLC11A2 NUDT12 TNPO1 PITHD1 TTLL4 SFSWAP DDX41 NFRKB NUP188 DOT1L EGLN2 SKP1 NUP133 DDHD1 PRRC1 SF1 INTS7
KIF14 RAB4B-EGLN2 FASTKD1 NCKAP1 RNPEP ZNF451 EPS15 UBE2B TCF25 ABHD5 CMIP CNOT4 DDX42 SYCP2L ERI1 NCOA3 ATP6V0A1 PRP4K NAP1L4 ALG9 RXRB SPAG9 CPED1 VPS13D WASHC3
PANK2 PIK3CB HOOK3 NUP62CL TRIM25 LUC7L PRR14 ST7 ALAS2 NCAPG ECPAS CACNA2D4 RCC2 PIEZO1 SLC71A2 MIRLET7A1HG SON ANKRD10 MALAT1 PAXBP1 MORF4L2 SLC25A36 SRSF11 CXXC1 MON2
TARDBP ZRANB2 HP1BP3 AUH ZNF512 SS18 SRSF2 DPP7 USP14 IMMP2L CMC2 ANKHD1-EIF4EBP3 CCT4 MCM7 TVP23C-CDRT4 SSR3 STX2 LUC7L2 E4F1 RBM3 TUBE1 PDLIM5 ABHD16A SAFB ATAD2
TTN-AS1 ARNT STX16-NPEPL1 FANCA ACVR1 PRRC2B YME1L1 PSMB4 RBSN NAB1 UBAP2L PAPOLA UNC45A FBXO31 PROSER1 CSTF3 ATP6V1A QKI TNFAIP3 NEAT1 GIPR MLLT10 HNRNPA2B1 WDR27 SNHG1
TSPYL1 TTC1 ANAPC4 RIT1 GRIPAP1 RAB6A UPF1 SUN1 EPB41 ANO10 PDSS2 PPP2R2D TMEM116 ZFR HBP1 PWWP2A SELENOOLP MACO1 RGL2 SLC30A7 METTL17 ATL2 WAC CCDC18-AS1 CDK5RAP3
RPS13 MSH5 RBPJ WDR45B GSR FAM135A-AS1 CKAP5 HMGN3 MED25 AUP1 CACUL1 SLC20A1 SRRT RAD23B STX5 GMPR GRB10 REPIN1 EMSY PIK3C2A TIAL1 AARS1 NPLOC4 HBS1L MYSM1
NCAPG2 MIR223HG EXOC1 INTS11 KANSL1 DCAF8 DDX5 CCNI INTS3 PCM1 ADAR PRPF38A CPOX ZBTB35 USP34 ELAPOR2 FNIP1 TFRC HMGN1 SEL1L ZNF800 UBQLN1 STAG3L5P-PVRIG2P-PILRB AIFM1 SRPRA
ANAPC5 GP6-AS1 PPP2R2A TP53BP1 H2AC6 ZYG11A TRA2A CEP350 XPO6 WDR36 BAHCC1 NSD2 ATP1B3 SEC63 CCDC200 ALG13 ARID4B SLC7A11 XPO1 ASNS ZNF775 OSBPL9 CSAD DNM2 RC3H1
EEF1AKMT2 C11orf98 BRD4 SRSF6 LRCH3 TMEM161B SRP54 LAMTOR5-AS1 AP1G1 TATDN2 TARS1 OSGEP NCAPD2 SCAF4 HPS4 ELP1 C22orf39 KMT5B MTG1 ZNF292 HNRNPL TOP1 EIF4A1 C6orf89 RAP1B
DYNC1LI2 HNRNPU RING1 SNX27 STRN3 RAP1A RAD21 HNRNPH3 ACADVL ARFGAP2 FBXL20 RRAGB SETD5 ENSA IST1 PGK1 CNOT1 TNPO3 CASC3 SAMD5 DYNC1LI1 DDX46 IFT20 PIAS2 NFKBIA
TMEM63A RINT1 PDK1 BMP2K CCAR2 RIF1 POLN SCARB1 FNDC3B SCAI YTHDF3 RCL1 HMGXB3 UBE3C PIP5K1A TMEM50B WDR77 RTN3 H3-3A IFT25 SRSF4 TENM1 LUC7L3 RCOR1 CEP85
KANSL3 NXF1 ABL1 LINC00470 ATAD2B CNTROB MTHFD1L EIF3J USP15 LARS1 SF3B1 HBD SORT1 MRE11 WDR55 GPR107 FUBP3 CD164 RNF44 KIF20B XKR3 NIPA1 MSI2 BIRC6 SNHG16
CBX4 WIPI2 MAPK6 TXNRD1 ST7-OT4 FECH MAPK1 CPSF6 HNRNPDL HSP90AA1 CCT6A2P SUCO CALR PSMA3 TRAPPC11 RPA2 MDN1 EZH2 PTP4A1 BUB1 PAN2 DDX39A CTTN MACF1 OGT
RRP36 MIER1 SIRAL2 TRPM7 INPP4A UBR3 SPTA1 RAD54L NAA25 TAF15 SLC43A3 CPNE1 CREBZF FLVCR1 ADD3 PHF20L1 GANAB ARRB1 PARG PID1 ZNF189 DIAPH1 TRRAP ILRUN ATP13A1
RNF24 UVSSA PSMG3 MED23 UIMC1 C6orf136 ANKHD1 HIPK3 LENG8 ZRANB1 TIA1 NCAM2 GGA2 PHIP SMAD2 GOLGA4 C1orf174 TAF1 PCGF3 CD2AP WNK1 PUM2 GPAT4 PRPF38B UBE2D3
SFT2D1 TMEM39A PUS7L CLTC XPOT FNBP4 RTN4 FCHO2 AIG1 KIF23 ATF6B SMG7 GPCPD1 METTL9 GON4L H2BC11 SNORD3B-1 NOSTRIN ANKZF1 MAGED2 SRCAP SPDYA HNRNPH1 SBNO1 NPEPPS
PHKB H2AZ1 RPL37 HERC1 DGCR8 EIF4G2 UBR5 DDB1 KNTC1 RIMKLB TMEM126B VCL BUB1B SRRM2 HIRA CLASP2 NKTR HOXB3 LINC02864 PPFIA1 BCL2L2-PABPN1 PGM3 RBM39 ETNK1 AGO3
CDC73 KPNB1 ARID1A MARCHF3 ABCC5 ELAVL1 CCNT2 WTAP YWHAG MAZ CEP57 NAE1 MAP1LC3B NOP58 DIDO1 SRSF1 HNRNPD CUL4A DCUN1D1 SETD2 MED13L GAPVD1 PSMA6 SEL1L3 EWSR1
SFPQ GFPT1 BRAF RBMX UBR2 MARK2 DDX17 KMT2C MED24 C2orf42 TEAD1 IDH1 RNF145 LINC02476 TCEA1 GARS1 SMC4 PIKFYVE GOLT1B FMC1-LUC7L2 RHOBTB3 BCL6 TSPAN13 LARP1 KDM1A
STT3B ARFGAP1 MARCHF7 ACOX1 STK38 SLC19A2 MTHFS DNMT1 SPAG5 TBC1D23 STRN CHTF18 TMEM245 HECTD1 PHF21A GABRE SLC18B1 GOLGA2 EGFL8 WDR43 MCM8 ATP6V1E1 PCNT DNMT3B KCNN4
RBM4B SRRM1 NMU ZC3H15 SLC39A10 CREBBP ELP2 HMGB1 RNF216 CYRIB CHTOP KLHL24 WSB1 PPWD1 HNRNPA1 MARCHF6 TNRC6A CENPC HMGCR IARS1 CCNL1 ATP13A3 ARIH1 SSU72 BRWD3
KMT2D HNRNPC SHTN1 EIF4G3 KBTBD2 SF3B2 NDUFS6 RBM27 COG7 MKLN1 SENP6 CNST UBA2 WDR1 ABCC4 PTH2R RNF149 SSBP1 SNX9 ZCCHC7 RAB3GAP2 ARGLU1 EIF4A2 RUNX1 POLR1C
AFDN BRD2 FUS NUP98 KPNA6 POLE PHF8 SERINC1 PPP1CB PHTF2 MOB1B CCAR1 OCIAD1 KHSRP BROX ZNF841 ACIN1 FAR1 MPHOSPH9 GS1-600G8.3 METTL14 SENP3-EIF4A1 ARF6 ZSWIM8 PIAS1
IL17RC CHD2 IPO9 PAXIP1-DT NARS1 POLQ TRIM27 MTR AFG2A APTX RABGAP1 FUBP1 RCOR3 CLCN3 TNFRSF10B KHDC4 RLF SMARCA5 RASA2 SKIC3 NUP160

RNA-binding protein and cell line: U2AF1 K562
